GO term: MAP kinase kinase kinase activity
Species: Aspergillus nidulans FGSC A4
Database: Gene Ontology annotations
Description: Catalysis of the phosphorylation and activation of a MAP kinase kinase; each MAP kinase kinase can be phosphorylated by any of several MAP kinase kinase kinases.
Identifier: GO:0004709
Synonyms: MAPK/ERK kinase kinase activity; MEKK activity
Parent terms: is a protein serine/threonine kinase activity
Aspect: molecular function
Evidence codes: IEA electronic annotation; ISS sequence or structural similarity

Genes annotated directly (2):
- ANIA_02269 (protein steC): enables, IEA; ISS PMID:12622813
- sskB (putative MAP kinase kinase kinase SskB): enables, IEA
